Gene set: HP_ATRIAL_STANDSTILL
Species: Homo sapiens
Database: MSigDB 2026.2.Hs, Human Phenotype Ontology
Description: Atrial standstill. Atrial standstill or silent atrium is a rare condition presenting with the absence of electrical and mechanical activity in the atria. It presents with the absence of P waves, bradycardia, and wide QRS complex in the electrocardiogram. [PMID:23074623]
Exact source: HP:0025478

Members (7):
- CASQ2 (calsequestrin 2)
- EMD (emerin)
- GJA5 (gap junction protein alpha 5)
- NPPA (natriuretic peptide A)
- RYR2 (ryanodine receptor 2)
- SCN5A (sodium voltage-gated channel alpha subunit 5)
- TRDN (triadin)
